# protein-glutamine glutaminase activity

Organism: Bos taurus
Source: Gene Ontology annotations
Aspect: molecular function
Evidence codes: IEA electronic annotation; ISS sequence or structural similarity

Catalysis of the reaction: L-glutaminyl-[protein] + H2O = L-glutamyl-[protein] + NH4+.

Genes annotated directly (1):
- TGM2 (transglutaminase 2): enables, IEA; ISS

Identifier: GO:0050568
Parent terms: is a hydrolase activity, acting on carbon-nitrogen (but not peptide) bonds, in linear amides; is a catalytic activity, acting on a protein
